GO term: mitochondrial small ribosomal subunit
Species: Xenopus laevis
Database: Gene Ontology annotations
Description: The smaller of the two subunits of a mitochondrial ribosome.
Identifier: GO:0005763
Synonyms: mitochondrial ribosomal small subunit complex; mitochondrial ribosomal SSU complex
Parent terms: is a organellar small ribosomal subunit; is a mitochondrial protein-containing complex; part of mitochondrial ribosome
Aspect: cellular component
Evidence codes: IEA electronic annotation; ISS sequence or structural similarity

Genes annotated directly (2):
- mrps7.L (mitochondrial ribosomal protein S7 L homeolog): part of, ISS; IEA
- mrps24.S (mitochondrial ribosomal protein S24 S homeolog): part of, ISS

Genes annotated directly: part of, IEA (16):
- mrps31.L (mitochondrial ribosomal protein S31 L homeolog)
- mrps18b.S (mitochondrial ribosomal protein S18B S homeolog)
- mrps18b.L (mitochondrial ribosomal protein S18B L homeolog)
- mrps2.S (mitochondrial ribosomal protein S2 S homeolog)
- mrps18c.L (mitochondrial ribosomal protein S18C L homeolog)
- mrps18c.S (mitochondrial ribosomal protein S18C S homeolog)
- mrps6.S (mitochondrial ribosomal protein S6 S homeolog)
- mrps2.L (mitochondrial ribosomal protein S2 L homeolog)
- mrps11.L (mitochondrial ribosomal protein S11 L homeolog)
- mrps5.L (mitochondrial ribosomal protein S5 L homeolog)
- mrps17.L (mitochondrial ribosomal protein S17 L homeolog)
- mrps12.L (mitochondrial ribosomal protein S12 L homeolog)
- mrps27.L (mitochondrial ribosomal protein S27 L homeolog)
- mrps31.S (mitochondrial ribosomal protein S31 S homeolog)
- mrps12.S (mitochondrial ribosomal protein S12 S homeolog)
- mrps26.L (mitochondrial ribosomal protein S26 L homeolog)
